Organism: Homo sapiens
Source: Enrichr library Jensen DISEASES
Set type: genes associated with a disease
Resource: http://diseases.jensenlab.org/

Genes (26):
TNFRSF11B PTH ZNF71 BMP2 CCDC51 SP7 AKR1C1 TBXAS1 RUNX2 BACC1 CTSK PROX1-AS1 ACP5 MTHFR TNFSF11 SOST BMP7 CYP2C8 HSA-MIR-652-5P ZNF28 BGLAP TNFRSF11A COL2A1 VEGFA FPGT
FDPS

Set: Osteonecrosis
